monocyte aggregation
Gallus gallus, Gene Ontology annotations

The adhesion of one monocyte to one or more other monocytes via adhesion molecules.

Identifier: GO:0070487
Synonyms: mononuclear phagocyte aggregation
Parent terms: is a leukocyte aggregation
Aspect: biological process
Evidence codes: IEA electronic annotation

Genes annotated directly (1):
- BMP7 (bone morphogenetic protein 7): involved in, IEA
